Phenotype: germ layer
Species: Drosophila melanogaster
Database: FlyBase phenotype annotations (phenotypic class, or the anatomical structure affected)
Description: Complex primordium that is formed during gastrulation (stage 6-7), when anlagen invaginate from the monolayer of the cellular blastoderm (Campos-Ortega and Hartenstein, 1997; Hartenstein, 2004). The invaginated anlagen become organized into the middle two layers of a three-layered tube structure (Campos-Ortega and Hartenstein, 1997). These three layers correspond to the three germ layers of the endoderm, mesoderm and ectoderm (from inner to outer, respectively), with each layer having distinct cell division patterns and cell fates (Campos-Ortega and Hartenstein, 1997).
Identifier: FBbt:00000110
Parent terms: is a developing embryonic structure; is a primordium; is a portion of tissue
Child terms with annotated genes: ectoderm (35); endoderm (13); mesoderm (71)

Genes whose perturbation gives this phenotype (2):
- mys (myospheroid): mys<11> (embryonic stage) PMID:9435290
- if (inflated): if<k27e> (embryonic stage) PMID:9435290

Further genes annotated to more specific terms (98):
- abs (abstrakt)
- Alk (Anaplastic lymphoma kinase)
- amx (almondex)
- aop (anterior open)
- aPKC (atypical protein kinase C)
- aqz (aaquetzalli)
- bib (big brain)
- bin (biniou)
- blow (blown fuse)
- brk (brinker)
- byn (brachyenteron)
- CG14427 (uncharacterized protein)
- cni (cornichon)
- cno (canoe)
- crb (crumbs)
- csw (corkscrew)
- cta (concertina)
- da (daughterless)
- Delta (delta)
- dia (diaphanous)
- dl (dorsal)
- dpp (decapentaplegic)
- Egfr (Epidermal growth factor receptor)
- emc (extra macrochaetae)
- eve (even skipped)
- eya (eyes absent)
- fkh (fork head)
- fliI (flightless I)
- fog (folded gastrulation)
- foi (fear-of-intimacy)
- frc (fringe connection)
- Gbeta13F (G protein beta subunit 13F)
- gd (gastrulation-defective)
- Ggamma1 (G protein gamma subunit 1)
- hh (hedgehog)
- hkb (huckebein)
- HLH54F (HLH54F)
- hop (hopscotch)
- how (held out wings)
- htl (heartless)
- insc (inscuteable)
- jeb (jelly belly)
- kst (karst)
- LanB1 (LanB1)
- LanB2 (Laminin B2)
- lmd (lame duck)
- mam (mastermind)
- N (Notch)
- nej (nejire)
- neur (neuralized)
- nst (nesthocker)
- pbl (pebble)
- pcs (parcas)
- PDZ-GEF (PDZ domain-containing guanine nucleotide exchange factor)
- pnr (pannier)
- pnt (pointed)
- polo (polo)
- Psn (Presenilin)
- pyr (pyramus)
- Rac2 (Rac2)
- Raf (Raf oncogene)
- Rap1 (Rap1 GTPase)
- raw (raw)
- rho (rhomboid)
- RhoGEF2 (Rho guanine nucleotide exchange factor 2)
- scw (screw)
- sfl (sulfateless)
- sgl (sugarless)
- Shc (SHC-adaptor protein)
- shg (shotgun)
- shn (schnurri)
- sim (single-minded)
- sli (slit)
- smog (smog)
- sna (snail)
- sr (stripe)
- srp (serpent)
- Stat92E (Signal-transducer and activator of transcription protein at 92E)
- stg (string)
- stmA (stambha A)
- stumps (stumps)
- ths (thisbe)
- tin (tinman)
- tkv (thickveins)
- Tl (Toll)
- tld (tolloid)
- tll (tailless)
- tor (torso)
- trk (trunk)
- tsl (torso-like)
- twi (twist)
- Ubx (Ultrabithorax)
- upd1 (unpaired 1)
- ush (u-shaped)
- vvl (ventral veins lacking)
- wg (wingless)
- zen (zerknullt)
- zwi
